translesion synthesis
Candidozyma auris, Gene Ontology annotations

The replication of damaged DNA by synthesis across a lesion in the template strand; a specialized DNA polymerase or replication complex inserts a defined nucleotide across from the lesion which allows DNA synthesis to continue beyond the lesion. This process can be mutagenic depending on the damaged nucleotide and the inserted nucleotide.

Identifier: GO:0019985
Synonyms: bypass DNA synthesis
Parent terms: is a DNA damage tolerance; is a DNA synthesis involved in DNA replication
Child terms with annotated genes: error-prone translesion synthesis (1)
Aspect: biological process
Evidence codes: IEA electronic annotation

Genes annotated directly (1):
- B9J08_001825: acts upstream of or within, IEA

Further genes annotated to more specific terms (1):
- B9J08_005241
